Organism: Homo sapiens
Source: Harmonizome dataset GeneSigDB Published Gene Signatures
Set type: PubMedID
Association: gene-PubMedID associations by PubMedID of publication reporting gene signature
Measurement: association by data aggregation

Genes (25):
ACOT2, ADD3, ARL4A, BEX3, CDKN2A, COL3A1, COLEC11, CTNNB1, CYP3A7, DARS1, DHX16, EIF4EBP1, ENSA, LOXL3, MARCO, MVD, NSDHL, NUP107, PA2G4, PAFAH1B3, PPM1D, PYCARD, RAB2A, SLC29A2, SRSF3

Gene set: 18949382-Table4
Study: PMID:18949382
Link: http://genesigdb.org/genesigdb/signaturedetail.jsp?signatureId=18949382-Table4
